Organism: Homo sapiens
Source: INOH, ConsensusPathDB

Genes (36):
AKT1, AKT2, AKT3, ARAF, BRAF, ELK1, GRB2, HRAS, IGF1, IGF1R, IGFBP1, IGFBP2, IGFBP3, IGFBP4, IGFBP5, IGFBP6, IRS1, KLK3, KRAS, MAP2K1, MAP2K2, MAPK1, MAPK3, NRAS, PDPK1,
PIK3CA, PIK3CB, PIK3CD, PIK3R1, PIK3R2, RAF1, SHC1, SHC2, SHC3, SOS1, SOS2

Pathway: IGF signaling
